Gene set: ATP binding
Species: Homo sapiens
Database: Harmonizome dataset GO Molecular Function Annotations 2023
Description: Interacting selectively and non-covalently with ATP, adenosine 5'-triphosphate, a universally important coenzyme and enzyme regulator. (Gene Ontology, GO_0005524)
Link: http://amigo.geneontology.org/amigo/term/GO:0005524
Set type: molecular function
Association: gene-molecular function associations from curated gene annotations
Measurement: association by literature curation

Genes (280):
P2RY1, NUAK2, ERN1, NEK6, PDK2, LONP1, UBA2, TDG, HSPA8, RPS6KA4, ACVRL1, SYN3, HSP90AA4P, PANK3, ABCA1, NME1, PRPS1L1, MAP4K1, MYH10, STK36, NLRP1, OXSR1, SARS2, LATS2, HSP90AB3P,
PRKACB, DYRK3, SRPK1, ATP7A, NAIP, AGAP2, STK38, ABCD3, TBCK, TWF2, KIF14, SRPK2, DAPK2, PRKCI, HNRNPU, N4BP2, MKNK2, PYGL, STK17A, BLM, PRAG1, MYO1B, CDC42BPB, PDK4, ENPP1,
LANCL2, GSS, P2RX4, INSR, ABCC6, DHX9, MARK2, MAP3K6, ABCB8, YARS2, MOV10L1, NOL9, SIK1, WNK2, PDXK, PPP5C, PAPOLA, PINK1, HSP90AA1, HACL1, P2RX3, RYR1, SRR, SNRK, CDK6,
HSPA4, CDC42BPG, WNK1, PRPS1, P2RX5, ERCC6, P2RX7, MTHFD1L, MINK1, ABCF3, BTK, DYRK2, ACTC1, AKT2, TARS1, PFKL, TSSK1B, MARK4, ACVR1, CLPX, SLC12A4, MVK, MARK1, AKT3, LMTK2,
OAS2, AARS1, TOP1, NLRC4, CAPRIN1, MORC2, PFKP, MCM6, PLK1, TAP2, SIK2, HSPA5, STK11, MLKL, ABCB9, PGK2, GCK, STK4, EPB42, STK17B, SIK3, P2RX2, KCNJ11, PNKP, TLK2,
TLK1, TRPV1, ZAP70, ABCG1, RTEL1, NT5C2, ABCG5, TGFBR1, DHX36, OLA1, ABL1, STK38L, ERN2, IGHMBP2, HASPIN, BMPR1A, NDUFA13, HSP90AA2P, GPI, TWF1, CDKL5, KSR1, BMPR1B, MAP4K2, TRNT1,
ATP10D, ABCB1, ABCG8, STK26, ABCF1, TNK1, LIG4, DMPK, PFKM, MAP4K4, SYN1, ACTA1, IRAK3, GALK1, RHOBTB3, LATS1, SYN2, AARS2, PTPA, ABCE1, HSPA1B, AKT1, MYH8, TRIP13, MAST2,
NVL, STK3, TSSK6, WNK3, HEXIM1, PNPLA8, DTYMK, PEX6, HSP90AB1, UHMK1, MAP3K5, MYH9, CAD, NIM1K, BRSK1, SMARCA5, PEX1, MTREX, EIF2B2, HARS1, MAP4K5, ABCB6, MTPAP, GUK1, VPS4A,
RAD51, CDC42BPA, MYO9B, PMVK, ABCD1, MAST1, CHD8, CILK1, DAPK1, PEAK1, CDK11A, NEK11, CDK11B, ABCA12, KCNJ1, ATP1A3, FICD, ABCD4, PPIP5K2, MKNK1, SPHK1, PXK, ACLY, TSSK2, MYO18A,
KCNJ8, RPS6KA5, TRIB1, PI4K2A, DDX25, MSH2, ATP7B, PGK1, ATP1A2, THG1L, HSPA4L, PIM1, PDK3, DAPK3, CARS1, PPIP5K1, BCKDK, KIFC1, ATP5F1A, PRPS2, ACVR1B, P2RX6, TAOK1, MYO1F, TSSK3,
PIF1, HSP90AB4P, ABCA2, PIP4K2B, DARS2, MSH6, ATP5F1D, HSPA1A, MAP3K20, BRSK2, SMC4, NLRP3, HSP90AB2P, RUNX3, OAS3, MTHFS, CARS2, ABCF2, IDE, AK5, PRKAG2, EIF4G1, ATP1A1, WNK4, MAP4K3,
TAP1, EIF4A3, OAS1, PRKAG1, RRM1
